# P6.pa

Organism: Caenorhabditis elegans
Source: WormBase anatomy annotations

cell, anterior daughter of P6.p

Genes expressed here (39):
- lin-12 (lin-12/Notch intracellular domain): WBPaper00002277
- daf-12 (Nuclear hormone receptor HR3;Nuclear hormone receptor family member daf-12): WBPaper00004181
- eps-8 (SAM domain-containing protein;SH3 domain-containing protein): WBPaper00027626
- dab-1 (PID domain-containing protein): uncertain, WBPaper00006219
- vav-1 (Protein vav;Protein vav-1): WBPaper00026909
- egl-17 (uncharacterized protein): WBPaper00005841; WBPaper00006348
- dsl-1 (Delta-like protein dsl-1): WBPaper00006450
- gon-4 (GON-4-like protein): uncertain, WBPaper00004450
- mom-2 (Protein mom-2): WBPaper00028436
- apx-1 (Anterior pharynx in excess protein 1;Delta-like protein;EGF-like domain-containing protein): WBPaper00006450
- eor-2 (EOR-2): WBPaper00005344
- lin-44 (Abnormal cell lineage protein 44): WBPaper00056155
- let-23 (Receptor tyrosine-protein kinase let-23;receptor protein-tyrosine kinase): WBPaper00059292
- pig-1 (Maternal embryonic leucine zipper kinase): uncertain, WBPaper00027680
- eor-1 (C2H2-type domain-containing protein;Zinc finger protein): WBPaper00005344
- egl-18 (Putative transcription factor egl-18): WBPaper00005609; WBPaper00006429
- egl-20 (Protein Wnt): WBPaper00028436
- sel-2 (Putative neurobeachin homolog): WBPaper00028987 | uncertain, WBPaper00005281
- hst-2 (Heparan sulfate 2-O-sulfotransferase hst-2): WBPaper00024916
- cwn-2 (Protein Wnt-2): WBPaper00028436
- sel-8 (Protein lag-3): uncertain, WBPaper00004207
- ZK795.3 (Brix domain-containing protein ZK795.3): WBPaper00025169
- pry-1 (Axin-like protein pry-1): uncertain, WBPaper00005278
- smp-1 (Sema domain-containing protein;Semaphorin-1A): WBPaper00025240
- ect-2 (Protein ECT2): WBPaper00026774
- syg-2 (Nephrin;Synaptogenesis protein syg-2): WBPaper00006489
- nlp-26 (Neuropeptide-Like Protein): WBPaper00059670
- lin-25 (Protein lin-25): WBPaper00003330
- dre-1 (F-box domain-containing protein;F-box protein dre-1): WBPaper00029151
- cdf-1 (Cation diffusion facilitator family protein 1;Zinc transporter 1): WBPaper00005255
- alx-1 (Apoptosis-linked gene 2-interacting protein X 1): WBPaper00026869
- lag-2 (Protein lag-2): WBPaper00006450; WBPaper00038408
- lin-36 (Protein lin-36): WBPaper00003632
- ddb-1 (DNA damage-binding protein 1): WBPaper00028868
- cki-2 (Cyclin-dependent kinase inhibitor domain-containing protein): WBPaper00034720
- plx-1 (Sema domain-containing protein): WBPaper00005257; WBPaper00025240
- sur-2 (Mediator of RNA polymerase II transcription subunit 23): WBPaper00002286
- vang-1 (Vang-like protein): WBPaper00032129
- let-765 (Protein strawberry notch homolog): WBPaper00036029

Identifier: WBbt:0006987
Parent terms: is a post-embryonic cell
